Organism: Rattus norvegicus
Source: MSigDB C2, Enrichment Map gene sets
Note: members projected from human orthologs

Genes (9):
Dusp4, Mapk8, Mapk3, Mapk14, Dusp2, Dusp9, Dusp8, Dusp1, Dusp6

Pathway: BIOCARTA_DSP_PATHWAY
